Set: slc1a3
Organism: Homo sapiens
Source: Harmonizome dataset GeneRIF Biological Term Annotations
Set type: biological term
Association: gene-biological term associations from literature-supported statements describing functions of genes
Measurement: association by literature curation
solute carrier family 1 (glial high affinity glutamate transporter), member 3. This gene encodes a member of a member of a high affinity glutamate transporter family. This gene functions in the termination of excitatory neurotransmission in central nervous system. Mutations are associated with episodic ataxia, Type 6. Alternative splicing results in multiple transcript variants.[provided by RefSeq, Feb 2014] (NCBI Entrez Gene Database, 6507)

Genes (2):
SLC1A2, SLC1A3
